GO term: outer medullary collecting duct development
Species: Mus musculus
Database: Gene Ontology annotations
Description: The process whose specific outcome is the progression of the outer medullary collecting duct over time, from its formation to the mature structure. The outer medullary collecting duct is the portion of the collecting duct that lies in the renal outer medulla.
Identifier: GO:0072060
Parent terms: is a collecting duct development
Aspect: biological process
Evidence codes: IMP mutant phenotype

Genes annotated directly (1):
- Wnt7b (WNT family member 7B): acts upstream of or within, IMP (results in development of collecting duct) PMID:19060336
